negative regulation of intestinal cholesterol absorption
Mus musculus, Gene Ontology annotations

Any process that stops, prevents, or reduces the frequency, rate or extent of uptake of cholesterol into the blood by absorption from the intestine.

Identifier: GO:0045796
Synonyms: down regulation of cholesterol absorption; down-regulation of cholesterol absorption; downregulation of cholesterol absorption
Parent terms: is a regulation of intestinal cholesterol absorption; is a negative regulation of intestinal lipid absorption
Regulates: negatively regulates intestinal cholesterol absorption
Aspect: biological process
Evidence codes: IEA electronic annotation; ISO sequence orthology

Genes annotated directly (2):
- Abcg5 (ATP binding cassette subfamily G member 5): involved in, IEA; ISO
- Abcg8 (ATP binding cassette subfamily G member 8): involved in, ISO
